Organism: Homo sapiens
Source: ChEA3 tissue library, hematopoietic
Content: genes co-expressed with the factor in samples of this tissue

Co-expressed genes (300):
CYCSP11, AC231657.1, RPSAP37, RP1-102G20.4, RP11-108K3.5, CENPQ, ZNF630, RP11-325E5.4, L3MBTL3, RP11-767C4.1, AC024162.2, AC006355.3, OR4A1P, RP11-317B7.2, RPS6P7, RHOT1P2, SNRPGP1, CTD-2545M3.6, C17orf100, RP11-313I2.13, KB-1027C11.4, CD24P2, RPLP0P7, ENPP7P11, AC015922.7,
AZIN2, DAPP1, BCORL1, MRPS21P9, TWF1P1, LGALS7, CYCSP12, SENP8, RP11-613M10.8, RP11-748L13.7, AC024937.6, ASB9, RP11-420B22.2, AQP7P5, RP11-407P15.2, AQP7P2, AKAP17BP, RP11-493E3.1, RFX8, AQP7P1, ZMYM6, CSTF2, OLFM5P, RPL7AP10, RPS26P52,
RP11-178A10.3, DPRXP4, LRPPRC, RP11-618K16.4, RP11-416H1.1, TPI1P2, RHOD, AMZ2P2, AC020550.7, RP11-346D6.4, NREP, PXYLP1, FAM169A, RPL7L1P2, SEPTIN7P1, MATCAP2, EEF1A1P20, TJP2, OMA1, IPMKP1, ENO1P3, ADA2, NKAIN3, HS3ST3B1, RP11-390F4.2,
RP11-472I20.6, ELMO2P1, RP11-674E16.1, SAC3D1, CCDC121, RP11-494O16.3, KRT18P26, DEPDC7, MRE11, BLM, SNX18P25, RP11-612J15.3, SLC9A6, TRMT13, PSMD12P1, SOX30, NLK, PDE3A, NUP188, RGS6, RP11-10F11.4, THSD7B, CASP12, TMIGD2, AC104308.2,
RPL31P35, CCNQP1, RP11-219H23.1, AP000295.9, CTD-2547E10.6, AC005477.1, RP11-701H24.9, GCNT1P2, RP3-509L4.3, SH2B3, POLI, RP11-90H3.2, OPA1, RP11-95P9.1, PPP1R8P1, GNPDA1, CMC4, DYNLL1P3, ZNF708, SPHAR, FP325317.1, SNX18P12, RUNDC3B, GASK1B, GID4,
OR4N3P, RP11-66B24.3, IL6ST, CTD-2384B9.1, HMGN2P15, RP11-508N22.6, AC002310.11, RPS27P20, FAM86B1, UBE2Q2P4Y, UBE2Q2P5Y, OR4C4P, RAP1GDS1, ACR, MTMR9LP, RP11-678G14.5, RP11-561N12.2, DGKA, TIMMDC1, CDC14C, RPS10P28, IL12A, PSG7, BRCA2, FABP4,
MIPEPP1, ZNF133, RPL23AP30, PHB1P2, PHTF1, RP11-430H12.2, SNRPCP5, NUP43, PLCXD2, PTGES3L-AARSD1, SHANK3, TLK1, FAM86B2, DTL, ATP9A, MRPL30P1, ACKR5, ZNF732, RP11-550C4.4, EFNA1, PRELID1P1, AIPL1, TPMTP1, ZNF155, ADAM20P1,
KATNBL1P4, RP11-569A2.2, RP4-673D20.6, RP11-440E5.1, HNRNPA1P47, SYNJ2BP, EIF4A1P13, TDP2, TYW5, SCAPER, AC024937.4, CC2D2B, GPIHBP1, EIF5, SYNRG, PHB1P6, PDE8A, TRMT1L, RBBP5, LDHAL6DP, CWC22, COQ10BP2, NHS, BMS1P9, RP11-403I13.9,
IGSF21, CCL14, PRMT9, MTND2P23, S100A16, CALHM1, TMEM216, RP4-682C21.2, RP11-236F9.2, RP11-78H18.2, VPS26C, RPL7P61, CTC-503J8.2, CYTH2, RMP64, CBY1, RP4-657E11.10, ORC3, PGM5, CTC-444N24.9, RAP2C, HCG4, LMOD2, DAAM1, RP11-472F19.1,
C8orf74, AQP7, AGO2, TIGD3, RP11-678L1.1, CNNM1, NAPG, RP11-6C10.1, GPATCH11, NLRP5, PSG1, RP11-351O2.2, UCK2, RAP2B, RPSAP4, HECW2, RP11-432M8.7, HSD17B7P2, PEX1, SPDYE20P, FZD1, ICE2, PJA2, RP11-548H18.2, RP11-995C19.2,
KY, UBR3, TPPP2, RP11-459A10.1, UGT2A2, RPL7P2, MED1, ABHD14A, RP11-798G7.4, MAJIN, BTNL9, GRIN3A, ERICH1, LIPT1P1, MLH1, WDR26, SPOP, ZNRF2, ICE2P1, AC010733.5, RP11-190C22.1, RP3-474G15.1, RPL15P2, CXADR, KMT2E,
MED12L, MAGOH3P, PPP1CB, TTC16, UBE2J1, TERF1P5, CD300LG, ARHGAP42, RNF144B, GABPA, PALMD, UNK, PCDH8P1, TMEM215, WDR72, MTMR10, ANKRD66, RP11-36C20.1, ICA1L, WSCD2, SLC41A1, SSR4P1, LNPEP, MUS81, RHOT1P1

Transcription factor: ZNF654 (zinc finger protein 654)
